Organism: Homo sapiens
Source: ChEA3 tissue library, adipose
Content: genes co-expressed with the factor in samples of this tissue

Co-expressed genes (300):
POLR1E, WARS2, ERCC8, CLPB, KLHL18, CCDC134, ZNF132, SLC25A52, SLC25A51, MGAT2, FDXR, TMX2P1, NARS2, TP53RK, CENPN, SLC39A9, HEATR3, SMG8, WDR77, AEN, ZNF485, KPNA6, CTD-3138B18.4, DNAI3, TTI1,
LARS2, ASCC3, YARS2, CDKN1A, DUS2, FAM86C1P, RAP1GDS1, DDX31, AFG3L2, DNAH14, KDM1A, AMMECR1L, ELOA, NCR3LG1, FASTKD5, FOCAD, KDM4D, ULBP3, VANGL1, TRIM37, SFXN1, POLH, ZNF35, NUDT4B, NUDT4P2,
SLC25A1P5, XPNPEP1, FLVCR2, H2BC12L, ADSL, RP11-613M10.8, FAM216A, ADO, H2BP1, PALB2, AL513412.1, SEC23A, MDM2, MARS2, MRPS27, ZNF416, TNFRSF10B, SNRNP40, MOCS3, RP11-598P20.3, TRIM35, HPS6, CENPBD2P, SNPH, MIPEP,
IARS1, FHAD1, SNAP47, RPUSD2, MFAP3, CCT3, VPS18, PARS2, PRORP, AL109923.1, ZNF749, TMED7-TICAM2, SLC25A15, ZSCAN5A, ZNF3, AARS2, SIL1, DDX49, GLUD1, FOXD2, ALKBH1, NF2, PNPO, BZW1P2, MLEC,
PDSS1, CYP51A1, STARD7, CIAPIN1, MED8, URB2, ZNF772, C1QBP, DOLK, H3C6, POLR1B, H2BC12, AHCY, WDR3, ZNF229, OGFOD1, RPS10-NUDT3, SENP8, GCAT, ATG16L1, ABCF2, JMJD4, ZNF17, TIMM22, ACOT8,
ZNF543, PELO, TMEM97, FAF2, SRPRB, CFAP20, CPT2, RPL7L1, RPN1, SELENOI, MRGBP, ZNF468, FCRLB, ANKRD19P, GSR, FAM86JP, DDIT4L, STARD4, RPP40, KBTBD6, PIGN, DDX20, FAM86DP, NTAQ1, MRPL44,
FSIP1, TIGD5, PRPSAP2, ZC3HC1, MED27, RBMXL1, GATC, MRPS16, RPL32P29, EBP, SLC9A6, MPDU1, MRPS30, TMEM101, ACSF2, FCRLA, BCAR3, CCNG1, SHC1, ZNF805, RP11-111H13.1, PKD2L1, ORAI3, NANP, PAFAH1B2,
ZNF124, FRMD8, TTI2, NUP37, RP11-234B24.6, FBXO22, MRPL30, FANCB, DPY19L1, GLRX2, FARS2, FBXO10, UNC13B, TTLL12, CTC-260F20.3, SLC2A6, CAPN5, INTS13, TBCC, EARS2, RP11-611O2.3, FAM151A, HARBI1, NME1, RP11-500M8.7,
HACD1, RPS2P32, SPATA18, ESRRA, GBE1, RSPH9, POLR2B, TRIM32, NOP14, RP11-1012A1.4, CLTCL1, TLCD1, CCT7, TBL2, MTFP1, ZFTA, FASTKD4, UBE3C, CTD-2331H12.8, MED20, PPAT, KCTD21, MAP6D1, MANEAL, DDB1,
AKR1E2, FRRS1, EIPR1, SACK1A, KTI12, DESI1, FERMT1, ZKSCAN7, MED18, NUP35, CASP7, COQ2, PINX1, DFFA, KLHL11, TPI1P2, GRPEL1, ABCE1, BZW2, PPP3CC, ACAT2, PANK1, RRM2B, FAS, C1orf74,
DIABLO, ZNF629, PRIM2, ZNF324B, ZW10, GXYLT2, AP5S1, H2BC4, DHX8, ATP5F1AP2, HSPA8P8, TANGO6, RRP9, ALG1, NUTF2, NECAP1, PSMG3, ALG2, VPS37D, UBASH3B, EAF1, ZNF586, TP53I3, RP11-557J10.3, CCDC43,
PCDHGA1, RIMS4, RNF40, SLC16A1, AASDH, AASDHPPT, PITRM1, RARS1, MSMO1, RRP1, GTPBP8, GZF1, PPEF2, LETM1, ALG12, VAX2, RUVBL1, DDX28, UQCRFS1P1, TMX2, CBR1, ZSWIM3, TOMM40, CDK5, COQ9

Transcription factor: ZNF79 (zinc finger protein 79)
